Relations of Homo sapiens FOXO3B in curated interaction databases, through Pathway Commons

FOXO3B interacts with VIRMA (BioGRID) [PMID 29507755].